DR1 (down-regulator of transcription 1)
Homo sapiens, DoRothEA, low-confidence levels D and E

Confidence scale: A (highest, curated) to E (lowest, predicted from motifs or co-expression)

Confidence D, negative mode of regulation (1):
- TBP (TATA-box binding protein)

Confidence D, positive mode of regulation (3):
PTGS2, NR2C2, NR1I2
